Phenotype: gene expression regulation phenotype
Species: Schizosaccharomyces pombe
Database: PomBase single-locus phenotype annotations
Description: A regulation phenotype that affects the regulation of gene expression.
Identifier: FYPO:0000288
Synonyms: fission yeast gene expression regulation phenotype
Parent terms: is a gene expression phenotype; is a regulation phenotype
Child terms with annotated genes: transcription regulation phenotype (575); translation regulation phenotype (2); gene expression regulation phenotype during vegetative growth (569)
Further genes annotated only to more specific terms: 587

Genes whose perturbation gives this phenotype (5):
- arp9 (SWI/SNF and RSC complex subunit Arp9): arp9-127 (partial_amino_acid_deletion, Endogenous, microscopy) PMID:24362309
- cph2 (Clr6 histone deacetylase-associated PHD protein-2 Cph2): cph2-174 (amino_acid_mutation, Endogenous, microscopy) PMID:24362309
- cut3 (condensin complex SMC subunit Smc4): cut3-477 (amino_acid_mutation, Not assayed or wild type, microscopy) PMID:24362309
- snf21 (RSC-type complex ATPase Snf21): snf21-129 (amino_acid_mutation, Endogenous, microscopy) PMID:24362309
- ulp2 (SUMO deconjugating cysteine peptidase Ulp2): ulp2-185 (amino_acid_mutation, Endogenous, microscopy) PMID:24362309
